# PMC9307778-41467 2022 31919 MOESM8 ESM.xlsx-CRISPRI SCREEN FDR0 1 SE Down-Unnamed 12

Organism: Homo sapiens
Source: Enrichr library Rummagene signatures
Set type: gene sets mined from supplementary tables of open-access papers
Resource: https://rummagene.com/

Labelled down (14):
- ZNF668 (zinc finger protein 668)
- ZSCAN18 (zinc finger and SCAN domain containing 18)
- KLF4 (KLF transcription factor 4)
- ERFE (erythroferrone)
- DNAJC25 (DnaJ heat shock protein family (Hsp40) member C25)
- SLC15A3 (solute carrier family 15 member 3)
- AUNIP (aurora kinase A and ninein interacting protein)
- TMEM100 (transmembrane protein 100)
- DNAJC25-GNG10 (DNAJC25-GNG10 readthrough)
- SLC16A9 (solute carrier family 16 member 9)
- H1-3 (H1.3 linker histone, cluster member)
- PTHLH (parathyroid hormone like hormone)
- COMMD10 (COMM domain containing 10)
- HJURP (Holliday junction recognition protein)

Study: PMC9307778
